Organism: Homo sapiens
Source: miEAA, NPInter mature

microRNAs (15):
- hsa-miR-1229-3p
- hsa-miR-1972
- hsa-miR-1976
- hsa-miR-2278
- hsa-miR-302a-3p
- hsa-miR-302b-3p
- hsa-miR-302d-3p
- hsa-miR-342-3p
- hsa-miR-377-3p
- hsa-miR-4268
- hsa-miR-449b-3p
- hsa-miR-483-3p
- hsa-miR-520f-3p
- hsa-miR-646
- hsa-miR-877-3p

microRNA set: ZNF330
